Set: disease (part 1 of 2)
Species: Homo sapiens
Database: Harmonizome dataset DISEASES Experimental Gene-Disease Association Evidence Scores
Description: A disease is a disposition that describes states of disease associated with a particular sample and/or organism. (Experimental Factor Ontology, EFO_0000408)
Set type: disease
Association: gene-disease associations by integrating evidence from experimental studies
Measurement: genetic association by data aggregation from genome-wide association and other genetic association studies

Genes (4052):
CFH, HLA-DQA1, HTRA1, BCHE, CELSR2, CST3, ABCG2, FGG, GC, AR, FGA, SKIC2, CST9, F5, SGPP1, CCND1, SCN10A, G6PC2, SPC25, F7, LACC1, ST13P5, HPS5, SLC44A4, ZBTB38,
PCSK9, CFAP251, CRP, F11, SERPINA12, CCND3, SNX20, FGB, KCNV2, CST4, EPDR1, OPTN, MRPS30, GDF5, PLRG1, MAP3K1, PROC, FAM234A, RPL6, TIPARP, EDEM2, GSS, MMP3, MUC2, PSRC1,
GPR174, ASCL2, BNC2, KITLG, ABHD16A, ARHGEF3, HNF1A, F12, NKX3-1, GALNT3, PDZK1, MSMB, DSCAML1, SLC17A3, PRKAA1, PLA2R1, RNLS, LINC02210, HBD, HBB, CDK6, IFNL3, LRRK2, UBLCP1, MEIS1,
MEPE, PCSK7, CETP, OR52A1, FAM3C, NADSYN1, CERS4, CDK10, CCL7, LRP5, FN3KRP, SLC22A11, DHX15, SUOX, H2BC7, IREB2, ITPA, RASIP1, INHBC, CST1, CTNNB1, UGT1A8, LY6G6C, MPIG6B, DDRGK1,
SLC35F1, PKD1L2, DLEU1, TERT, HROB, OR51I1, PSMA4, CCDC63, CSK, PLA2G7, SAMD5, GSTCD, ZPBP2, ICAM1, AMZ1, MTMR11, NPRL3, ITGA6, VWA7, MAP2K5, TAOK1, STXBP5, YAP1, MORC4, CASR,
OR10A3, BDNF, LCORL, TRAC, LDHA, DNAJC27, DBNDD1, IL27, FGF5, PRNP, HLA-DPB1, GPRC5B, HBM, TNFSF15, CCNB3, ABO, MUC19, ATXN2, BLK, TMCC2, ADH1B, ADGRG6, KLK3, MAEA, TFR2,
RAET1L, ERBB3, SH2B1, MS4A5, CYP2R1, TFAP2B, SLC30A8, HK1, JAK2, REV3L, SYCE2, DSP, LBX1, ADAMTSL3, ADIPOQ, RCL1, TBX5, FOXE1, APOL2, CCDC80, NAB1, CARD9, JAG1, RPS17P5, HLA-DOB,
UBQLNL, OLIG3, KCNMA1, LRRK1, KRTCAP2, CST8, TRIM46, ATP10D, RFC4, TOX3, CHRNA5, SMG6, TCF4, LINC02875, CDC37, TYR, CIMIP6, EIF4A2, SLAMF6, MYC, CCDC88B, MICOS10, ABI2, RGS17, PRKG2,
RET, NDST4, NFIA, SLC14A2, ZC3HC1, BARD1, CFB, ARHGAP42, NRXN3, PIGC, ATP2B1, BTBD9, APEH, RGS1, BUD13, AKAP11, MAP4K2, USP24, HCN4, CCR3, PLG, EGR2, GPR19, INTS12, HLF,
CSGALNACT2, OAS3, A1CF, EHMT2, ZSCAN2, ADH7, KSR1, LINC01565, WNT4, RIPK2, TPTE2, RNF207, DAB2, RNASET2, TREH, SPATA33, IFNG, AXIN1, CENPW, CLCN7, VTA1, BST1, ZPR1, TF, CDKN2AIP,
OR51F1, CDYL2, NPR3, TWIST1, MMP26, MARCHF8, TBX15, SNCA, C1QTNF6, IFNGR2, BCAM, SFMBT1, PCSK5, OR10Z1, ZGPAT, RORC, ADAM29, JAM3, FNDC3B, CLCN6, ASPA, GPR149, MARK3, ETS1, LILRA3,
PPM1G, THRB, HOXC13, GFRA1, HOXC4, HOXC6, NUTF2, TSPAN14, RNPEP, BAK1, ALPL, IL18RAP, NAT8, NFKBIE, DHH, RASGRP3, ACAN, ANXA6, DIRC3, EIF6, NT5C2, ATP1B1, DIPK2A, BNIP1, PIGU,
MRPL33, WNT16, HFE, ZFHX3, FUT2, FEN1, KCNH2, APOA5, PBX2, RPS6KA5, ZNF101, CTRB1, TAGAP, AMT, SLC7A9, VAMP8, ZNF285, FOSL2, HBG1, LPAL2, HSF2, NAV3, CRY2, PDLIM5, OASL,
TRIM65, C6orf47, VPS53, IDUA, MFAP2, HMGA1, CABLES1, ELL, FAP, IGF1R, FRS2, COLEC10, RERE, EIF3E, THEMIS, IL21, AFF3, IL10, PXMP4, DDX1, SLC34A1, G6PD, SCN5A, PAX1, SPRY4,
ZFP57, ZNF99, OR52E2, TRBC1, FERMT2, DENND1B, KCNN3, AQP1, KCNU1, ETV5, IL6R, GPR183, TNFSF11, TCF7L2, MLLT10, ARAP1, PLD4, SLC17A1, CAPZB, GALNT2, OR52B4, OR51D1, UNC13A, CSH2, PTPRK,
GIPR, FOXO1, MYL2, ADGB, GALNT10, M6PR, TRIB2, NXPE1, ZNF385B, AFG2B, OR51B5, HAND1, DUXA, PRRX1, SLC8A1, JAZF1, PIP5K1B, SLK, ATAD5, TNFSF14, ERBB4, SH2B3, ADCY3, IP6K3, AHI1,
CHRNA9, CHI3L1, WDR72, KCNH7, CENPO, HLA-DPA1, TRAF3IP2, MEF2C, RBM17, TBX20, SOCS1, SHANK2, FANCA, FCRL3, PRR23A, EPO, SLC39A8, POC5, PAX9, COLGALT2, BICC1, CRB1, OR52H1, STAC2, SPIB,
TPT1, LOC340340, UBE2Q2, ZNF652, RSBN1, FAM227B, OR52I2, LINC00477, FGF7, IL18R1, FBXO7, WLS, CCDC62, LIPA, RTCB, EXOC3L4, OVOL1, SIDT1, TUBB, MTOR, FADS2, RBM38, EIF2AK3, TFF1, PUS10,
APOL1, AFM, RYBP, CFHR3, L3MBTL3, SYNE2, GPR141, NME8, LEPR, IL22RA2, MTMR3, NEDD4, FADS3, FAM241A, INTS11, MAML2, LRRC34, ILRUN, C14orf39, TUBD1, CREBRF, FSHR, TNFRSF10A, APOC1, HDAC9,
TCF21, TYK2, ANXA3, SHBG, IBTK, TNS1, PPP1R11, LSM2, ADAMTS7, BAZ1B, TRANK1, RBBP8, MTNR1B, CARINH, GHSR, BLTP1, POM121L2, PSMB8, MTCH2, H1-6, GBA1LP, CHURC1, KLHL42, CYP2A6, ERICH4,
ZNF367, BANK1, USP38, ZC3H4, ITPKC, IL33, TWIST2, DPYSL5, RFX6, NME7, RFT1, DOT1L, MAX, ITPR1, LAMA2, DPP9, CXCR5, ZNF536, LY6G5C, ABCA4, HLA-DRB1, ADM, CARD10, RPS12, TNFRSF14,
TMBIM1, CAV1, BAG3, HLA-C, PADI6, MANBA, LTBR, SLC22A4, RAB25, PNKD, MADD, PTOV1, LEKR1, RDH5, LPAR1, KIF21B, IGFBP4, COL5A1, TCN2, CDKN1B, LIN28B-AS1, EPB41L1, SLC22A2, LINC02692, C2CD4A,
LIG3, TOP2A, PLCH2, FLG, DAP, CCDC91, TYW3, TUBA1C, NKAPL, DNM3, PTPRJ, UNC5CL, ANKS1A, OR52A4P, IL12RB2, APOBEC3A, SNX32, GNAT2, DRAM1, CAPSL, SIRPG, NFATC4, ANP32A, PLCG2, EBF1,
TSPAN18, JCAD, PIK3C2B, FITM2, CD86, HLA-DMA, HTR4, HRG, CDKAL1, SUGP1, CYP26A1, IVD, TACC3, MAP9, TRIM66, AASDHPPT, TIMD4, PRDM6, TMEM106B, TAP1, NOTCH2, CFDP1, PPP1R14A, CYP1A1, AHR,
BRD2, CPQ, BAG6, MMP7, CLN3, R3HDM2, MAFB, IL23R, CCDC38, CCNE1, MDM4, CD69, ABCG5, ARPIN, HBS1L, SLC16A8, SLC15A4, DCDC1, FOXA2, SOX9, PSMA6, E2F4, SLC9A4, TBX3, LSP1,
RNF186, FAM13A, ITGAX, BCL3, RIN3, CYP24A1, ZNRF3, TFDP2, LPA, ETV6, TRIM47, TGFBR1, TJP1, C1orf141, H2BC13, COL8A2, RPLP1, WT1, FPGT, ITGA9, RASA2, NAT2, OR51V1, KIR3DL1, NBPF3,
NOS2, KIR2DS4, MICB, NRXN2, STX6, OR51L1, OR1L4, TMEM171, UMOD, AOPEP, MS4A4A, PTPRN2, PHF19, MAPT, C6orf15, HOXD3, ACAD10, LY6G5B, ERAP1, PXK, OR52J3, GCC1, CHRNG, PRLHR, SUPT3H,
CDSN, METTL1, CEP89, OR4A47, SF1, MAP3K8, LMO7, ADAMTS6, PCIF1, FCAR, SHISA6, MEF2D, ARHGEF5, FCGR2A, GPATCH1, SOCS2, MCUB, SIRPA, SCML4, SLC14A1, EBF2, CHRND, RAB37, SLC2A2, CD300LF,
CAMK2B, KPNA7, TARDBP, TNFSF13, TNFSF12, CRTC3, ARNT, TMPRSS6, MYH6, ITGAM, POU5F1B, SIPA1L1, DOCK7, MLXIPL, KIAA0319L, CXCR2, GAB2, HHIPL1, TAFA5, CLPTM1L, CYP17A1, ERAP2, NUDT19, GOSR2, SOX17,
FTO, LSM1, TNFRSF6B, NFE2L3, PDILT, CPED1, LRP1B, MEG3, CDK2, IL5, BCKDHB, PNPLA3, INSIG2, GPR39, TNFRSF11B, TAGLN, FUBP3, PCSK1, GLT8D2, HLA-B, PBLD, NCR3, GPR65, NCKAP5L, ZNF429,
PDXDC1, AQP4, TNXB, ZKSCAN3, PRC1, NELFE, PPP5C, OLFML2B, CPLX3, ZFAND3, LARP6, PSCA, MTHFD1L, CYLD, ADAD1, CBLB, PAX4, LTBP1, BAZ2B, RUNX3, GUCY1A1, ATP2B4, SHROOM2, ZSCAN31, PDS5B,
LINGO2, C1orf185, ADCY5, MCCC1, H6PD, ATF6B, TBX2, SMIM23, RAD51B, PTPN2, KIF1B, NRG4, PLCE1, ATOH7, CDKN1A, CR1, GRIA1, SLC30A7, PAX8, EEFSEC, TMEM248, PTPRD, CXCL12, MYO6, PPM1M,
TNPO3, CSF2, FIBP, CBS, HEYL, DUSP9, STAT3, TRHR, CFI, MPDU1, MRPS6, USF3, APOM, C4BPB, AGPAT1, NISCH, CA10, SMCR2, NFKBIL1, NOD2, SLMAP, SPATA31F1, HNF4G, HINT1, MIA,
ESR1, ADPRH, CCDC88C, FKBPL, FAM167A-AS1, PDX1, TRIM8, BCL2L15, CRADD, DENND1A, VTI1A, TRIM58, SMAD3, MACO1, IKZF2, SPPL2C, RNF5, DAB2IP, IGF2BP3, KCNJ6, EPHA1, KIAA2013, TM9SF4, PSORS1C2, PPP1R3C,
PRDX5, ARID5B, SLC22A3, TMEM174, CLU, SLC12A9, PCCB, CHMP4C, HNMT, IFIH1, LPXN, ADAMTS17, C10orf55, CCSER2, ZC3H7B, VAV3, ATP5PO, NFAT5, KCTD1, HNF4A, FBXL19, CPN1, COL11A1, PITX1, FLACC1,
CSNK2A1, ATP1B2, RSPO3, DNMT3A, CCDC170, EOMES, CABCOCO1, WDR12, ZNF512, IGF1, SFRP4, MORF4, CENPBD1P, LOC392787, SLC6A13, KLF9, MAP3K19, ABCG8, APOB, HHIP, SMARCE1, IL12A, PDGFRA, CYP2B6, ITLN1,
CEP72, KCNJ11, NHS, UTP25, NDUFAF6, GOLGA2P1, EIF2S2, SRPRB, TP53INP1, UBASH3A, DNAAF9, APIP, ZNF692, PTGER4, TRAM2, NINJ2, C1orf226, TRIM13, MOV10, PKDCC, KLRC4, CD6, NR1H3, COL4A3, SMOC1,
PLPPR5, DNMT3B, ZBTB17, MAF, SGK1, HNF1B, PICALM, TMEM263, MLN, CNNM2, STAT2, RSRC1, ANAPC1, GTF2H4, FANCL, LLPH, HLA-DQA2, CHSY1, NUP153, MAGEE1, HSD17B8, CCNQ, TMEM60, ZMIZ1, DHX16,
PTGIR, HEATR5B, SPATA31H1, KRT5, CEACAM16, CYP19A1, BABAM1, FLJ40194, DDX6, FADS1, PPP1R37, PGM1, NRGN, CD33, CTIF, MICA, ABCA7, IKZF3, MCPH1, DYNC2H1, NUDT11, UQCC5, SUSD2, FMN2, VRK2,
OLFM3, OLFM4, PSMC3, HORMAD2, ATXN2L, MC4R, EPAS1, KNG1, ALDH7A1, SLC22A12, TNFRSF19, TNFRSF1A, ICOSLG, PLEKHA7, SORL1, ITPR3, PBRM1, ZBTB20, MBIP, SLC22A1, SERPINA1, MYEOV, TNFSF8, ADRB1, ACSL6,
SLC1A2, SRBD1, VMP1, SETBP1, SPTA1, KCTD15, TH, KLF5, TSLP, ULK4, MALT1, DENND4A, ARHGAP24, CCL25, C11orf65, STARD13, PRXL2B, MMEL1, STK33, IL2RA, MX2, FABP5, DOCK6, ABCF1, GAK,
SCMH1, CILP2, SRR, ATM, MLPH, IRF8, SGSM2, C1QTNF7, CCR4, SDR16C5, EMID1, GIPC2, SLC17A4, INAVA, NRCAM, SLC4A7, HLA-DOA, GTF2A1L, UNCX, RASGRP1, PROCR, PRKD2, CST2, CCN3, PYHIN1,
MST1, HOXB5, VKORC1L1, AIRE, PRDM16, SYNPO2L, COL4A2, LHCGR, ARHGAP1, PPM1B, PROX1, ANO2, KCNQ5, AHCYL2, GSDMA, NOTCH4, LYN, MUCL3, PDGFC, MAPK1, DKKL1, ATAT1, CSNK1A1, CAST, TFCP2L1,
CD226, TNIP1, RTKN2, HABP2, OAS1, ATP11AUN, FARP2, DYM, SYT14, L3MBTL4, ZNF767P, GRIA4, OR56A4, HHAT, GLT6D1, TKT, RNASEL, GPANK1, ICOS, FBLN2, SBNO2, NUCLEOLIN, GREB1, POC1B, PDE2A,
PYGL, LOXL1, NXN, MADCAM1, CHL1, PER3, CDC42, ABCF2, SRP14, ATP11A, FOXQ1, ACTL9, TMEM17, RABEP2, MOB3B, RING1, OTUD3, IPMK, DLL1, HDAC7, GAB3, GRM4, RNF135, SLC43A3, CRIM1,
ARHGAP31, EHBP1, PLEK, ELF1, PTPRC, RANBP9, ARMC2, TUBGCP4, TP63, HLA-E, LYZL2, RNF7, PLXDC2, ENPEP, PALB2, TEX9, CARMIL1, CD2AP, PECR, CTBP1-DT, CCDC162P, MPC2, MOBP, FAT3, PLCD3,
NCOA6, DLX2, HS6ST3, RBM26, RRM1, ANTXR1, CAPZA1, HELQ, NUPR1, CRHR1, SPATA2, KLF4, MPV17L2, GP2, THADA, AZGP1P1, SYPL2, SRRM4, GNA14, SULF2, INSR, EDNRA, BCAS3, CD8B, REEP3,
LRIG1, RALY, EGLN2, CLECL1, ARL4AP1, NLRP3, SLC25A26, SNX17, ORMDL3, SEC16B, RPP21, PRDM1, CHRNB3, CAMSAP2, IL2RB, B3GNT1, LGR6, CACNB2, ADAMTSL1, C9orf72, H2BC11, HYKK, KCNMB2, SLC16A9, DUSP16,
SLC25A46, ATP8A1, MREG, SCARB1, OSGIN2, WFS1, TRIM15, HMGCR, H2AC12, C1orf53, MERTK, KLF12, LIPC, NKX2-3, PTPRO, WDR37, RAB11B, GAS7, SMARCA4, STXBP4, PRKCA, PHLDB1, CHEK2, LIN28B, C3,
RPL21P44, TRMT9B, TRIM31, GK2, LCE3A, USP3, UFSP1, HOXA13, SBSPON, PCSK6, CASQ2, CDC42EP3, HLA-J, AIF1, FMR1, SLC35D4, KIFC1, PLCL2, STIM1, LRRC18, SPATA9, GRIN3A, COL17A1, PINX1, POU2AF1,
SLAIN2, REST, NAA25, TNF, HDAC5, CCL27, SPTBN1, LMTK2, ZFP64, TRIM27, SLC30A10, DDX39B, CD83, SPMIP9, PADI4, POU5F1, KCNK16, WNT9A, TET2, ADAMTS18, SOST, NKD1, DCLRE1B, FAM9A, GOPC,
NMUR1, INTS7, MYO10, BMP2, GRIN2A, SEC24B, PRORP, MAGED1, KCNE1, TGFBR2, AKAP19, PTGER3, B3GLCT, UBE2Z, FBLN1, FLI1, OR4S1, CIMAP1B, BATF, SULT1A1, SLC15A2, GLYAT, GABBR2, RPTOR, DCBLD1,
DCAF4L2, ZEB2, CREBL2, RNF213, COL10A1, GSPT2, SLC35D1, UQCC2, TMCO1, MTMR7, MSMO1, PRRT1, C2orf69, GMPR, ORC4, XXYLT1, PCCA, KIFAP3, LAMA1, VGLL3, OR8U3, COBLL1, RMI2, WNT2, KCTD10,
UBAC2, MAP4, CDCA7, MRAS, SERINC2, ST6GAL1, RGS18, CCL21, CABP5, SKAP2, ARL15, NGDN, LDLRAD4, FES, ZNF292, RNF146, IL17F, GALC, CAMK1G, CENPU, LINC02869, HERPUD2, CXCL5, H2BC5, EP300,
NUDT3, ELSPBP1, PDYN, MLXIP, GRHL1, SDHAF4, BCAP29, HHEX, ZZZ3, DIS3L2, WNT11, NUP205, GZMB, PRR14, SLC12A3, DENND3, MLANA, BAZ1A, MACROD2, ADCY9, HLA-G, RBBP8NL, ADGRD1, EPHA3, C2CD4B,
KIF3A, PCNX2, AUTS2, EXTL2, ANKLE1, RAP1A, NEK4, BOLL, TRIM26, OR10W1, CHRM3, BLTP3A, NPAS2, FGF10, NCAM2, AGBL1, AMPD3, TREML4, VPS26A, MACIR, GCKR, PPP4R3B, NEU1, TMEM175, UST,
CASP7, IER3, COBL, CDH3, ZNF746, YTHDC2, SCARA3, EDAR, ZSWIM6, PABPC5, IL7R, ATF7IP, RAB3B, PPP2R2A, ACYP2, ITGA4, PTCH1, LSM4, SDCCAG8, CTSO, CST5, COL11A2, ZKSCAN4, PIP4P2, MMUT,
FER, PTPN1, XCR1, AREG, GRM3, EFR3B, FAM110C, BRCA2, MTHFR, H2BC15, PML, PKP1, MIMS1, COL4A1, ZNF438, SLC50A1, CD40, CNTFR, C5, FAM107A, FMO3, MARK1, CHKB, TMSB4X, ZC3H10,
AK8, DUS4L, MMP16, LRMDA, ITIH4, RASSF9, ATG16L1, SREBF1, DNAJC1, LRRC2, PID1, DUSP10, BTN1A1, NCAN, AP1G2, MUSTN1, STMN2, UFL1, BZW1, DMRTB1, DKK1, NUCKS1, NID1, SLCO1A2, EHF,
GAB1, PISD, FZD3, CD34, VEGFA, EGFR, GJA1, OR2Y1, IFNLR1, ST3GAL3, ASB1, PRR14L, STX12, MAP1LC3B2, FOXP4, GRB10, ARHGAP20, EIF4E2, NAP1L4, LDAH, ASAH1, CD36, RXRA, DAAM2, ZSCAN26,
FBXO9, FIGN, COL1A1, COG5, LDB2, ADRA2A, DOCK1, COL1A2, SIAH2, RPS6KB1, PARP1, TICAM1, PYGM, ST8SIA6, PBDC1, PPP1R10, AKR1C4, SMOC2, PARK7, PEPD, ABCB11, KIF5A, ETAA1, ITGAE, PHACTR1,
GSDMB, PTPN11, VPS13C, LMX1B, MPHOSPH9, ASTN2, TBKBP1, HLA-A, CD247, FAM27E5, SCUBE1, PDE7A, ITGA11, CD58, PTPN22, KLK15, IL13, APOC4, CDH12, HTR1E, TIGD4, TNN, CERS2, DNAH10, IGFBP5,
MECOM, LDLR, CHMP2B, VAX1, LINC00619, MCTP1, KMO, SLITRK5, PIK3C2A, TNFRSF10B, GALNT18, GRIK2, CEACAM21, P3H2, SLIT2, MMRN1, EMC1, UPP2, C12orf42, GRIN2B, NMNAT2, OR5V1, CCDC39, MTAP, RPS6KA2,
RDH14, IRS1, REL, SP7, HCRTR2, SEMA5B, DOCK4, CEP152, TRAFD1, SLC25A43, ZBTB46, P4HA2, DEGS2, DPEP2, RAB14, NECTIN2, SLC26A3, SLC26A9, ESRRG, CD96, SOX5, CFAP144, IL1RAPL1, HYI, ZBTB18,
IL2, MC1R, CDKN2A, PPM1H, OPN3, BCDIN3D, LTF, SLC41A1, CNTN4, TBC1D8, GCK, ANO6, SF3B1, MALRD1, PRRC2A, EIF4E, SLC7A13, ADPGK, PHOX2B, ZNF831, IL26, XRCC4, GLT8D1, OSR1, SLC7A1,
DCD, DAW1, NTN1, PDHX, TTC21B, IGF2, NFKB1, SLC22A23, CDKN3, CTBP2, EPS15L1, WDR41, SYN2, NLRC5, NOG, DPT, RFX4, YDJC, BRD1, GNA12, IL17REL, KRT8, VAX2, GLB1, ACAA2,
RASGEF1A, ABHD1, WDFY4, PSMB10, SLC9B2, OR2H1, SLC22A5, TRAF3IP3, ADGRV1, NRG1, MYRIP, MRGPRX4, TRAF1, ST8SIA4, CCDC82, CNDP2, CENPE, ANKRD44, KANSL1, ITIH1, IKZF4, SDK2, TMC3, CHD2, SBF2,
HJV, TFRC, TRIM40, PARP14, TACC2, PLPP3, INS, RFTN1, TOP6BL, SNX7, TYW1B, APOA4, PAX7, LMO1, GFOD2, TNKS, NEK10, IGF2-AS, ADO, CELF2, PPARG, GNL3, GNL1, EFNA5, QRICH2,
USP26, ADAMTS9, CDH7, TRPS1, INHBB, BAD, ICA1, RAB4B, ACMSD, CCNG2, SP140, DEPTOR, SLC45A2, SLAMF1, ARHGEF38, CCK, NUP42, BBX, PCDH11X, MSH6, TXNRD2, SYT17, FRMD4B, SAMD9L, OR5M3,
MYPN, SRPK2, CASZ1, STX17, STK39, GPR35, NPC1, SPMIP3, GPC5, SOS2, DEFA1B, BCL2L11, CPXM1, NR5A2, TSPYL1, PLA2G12A, ANKRD55, ZC3H12D, TCTA, MDGA2, TEKT3, SOD2, CDYL, APBB1IP, WDR1,
ARG1, SH3BGRL, HMHB1, SLC6A11, CXCR4, CEBPE, LINC02903, CNTF, DMD, C15orf32, PCED1B, RREB1, ZNF365, LOC401324, AS3MT, ARL11, TECRL, PSORS1C1, F13A1, ETS2, GRIK3, RNF145, PPP1R3B, MYNN, EFEMP1,
SNX19, BRAP, IRX4, SNAI2, MAP3K7, EXOC1, ANK3, CENPV, RAD50, POLR1H, TSHZ1, MYSM1, MUC21, WNT8A, ANKRD11, ATF1, TNIP3, TAS2R1, SS18, UNC13C, CDC123, PPARGC1B, ADAMTS3, ARID3A, MAS1L,
ADCYAP1R1, PIGF, DNAJC6, ZNF175, SOX21, WDR36, CMTM7, IL3, MYH15, CCR2, ZNF689, CDC42BPB, TAF1C, USP44, ELOVL4, TBCE, SELP, PHACTR3, PSMB9, NICN1, ZNF300, PPA2, CSF1R, TAF4B, MARCHF10,
FCHSD2, USP11, TSRM, LINC00529, GDAP1, KIF16B, HSCB, PHF8, GLG1, IRGM, ENOX1, HSPA1L, KCNS3, DTWD2, B4GALT1, BARHL2, ZNF678, PRSS53, FAM47E, USP31, ANKRD7, AGPAT5, KCTD7, GATM, PARD3B,
HMGA2, RHOA, ST8SIA2, NPS, CHRNB4, RAPH1, PRKAA2, HBZ, SEC24C, NRDC, LOC648987, HECTD4, ASB17, CLPTM1, EPHX2, NBEA, MUC1, ASB15, NFE2L1, OSBPL1A, HECA, LYRM4, FOXD2, RPS18, ARL5B,
HMCN1, CTH, FAR1, CUL2, FKRP, ARHGAP15, IQGAP2, F8, PDS5A, CHST9, NKAIN4, UNC5C, GDI2, TCL6, DRD2, SPATA3, ACVR1, RGS14, KIAA0513, DTWD1, PRND, PRKG1, TULP1, QSER1, MED30,
MXD3, RBKS, SAE1, ANXA5, MMP17, OTX1, NFE2, OSBPL10, DNAH2, SH3GL2, DCHS2, FAM110D, STOML1, BSN, DPYD, RCSD1, HYAL1, ATPSCKMT, EHD3, CDH5, GRHL2, ARAP2, SACM1L, AKAP6, SPSB1,
EFHB, IRF5, SNX29, DEPDC5, FYB2, PRKCH, IL1R1, TAS1R2, PTK2B, CMKLR1, PAPOLA, ATG5, SEMA4D, MCHR2, CHST8, CADPS2, SYT9, PPCDC, BOK, TMEM258, MIR646HG, H1-3, VSNL1, ROCK2, RNASEH2C,
AQP12B, PKIA, ANKFN1, C1orf94, SH2D4B, CAMTA1, LARGE1, GLRX3, ZSCAN9, TIMP2, TANK, RFC3, IGF2BP2, TCF7, FLT1, PPP4R1, DGKI, ZNF169, RAD52, SUMF1, STK36, RNF130, ERC2, TBC1D4, SHB,
STC1, TMEM74, SAMM50, FHL5, CC2D2B, CACNG5, SPSB4, N4BP1, CDH4, RBBP6, NDRG4, SEC61G, DDX60L, PWWP3B, ZSWIM3, SLC9A2, CMAS, ARHGAP18, SLC35A3, AK5, RPL10L, DARS2, CALM1, TTC28, TTC29,
PLA2G5, DAPL1, PRUNE2, FDFT1, CRACD, UPF2, BCOR, RAB5B, BUB3, EMP2, CKAP5, ERO1B, LHFPL3, UBE2L3, CALCRL, SULF1, SVIP, MPZL2, KCNC2, RORA, TBC1D2B, DLG2, LAMP3, PARP4, KLHL23,
NWD2, FAM169BP, MYO16, FABP12, GLIS3, WSB1, ALCAM, TPM1, ETFA, NALCN, RAF1, TCL1A, TNNT3, PSD3, ANKRD27, IMPA2, WDR81, CETN3, MIR99AHG, FEZ1, SVEP1, LCA5, FAS, CLDN24, C2CD3
